sucrose transport
Bos taurus, Gene Ontology annotations

The directed movement of sucrose into, out of or within a cell, or between cells by means of some agent such as a transporter or pore. Sucrose is the disaccharide fructofuranosyl-glucopyranoside.

Identifier: GO:0015770
Parent terms: is a disaccharide transport
Aspect: biological process
Evidence codes: IEA electronic annotation

Genes annotated directly (2):
- SLC45A3 (solute carrier family 45 member 3): involved in, IEA
- SLC45A4 (solute carrier family 45 member 4): involved in, IEA
